# LINC01738

Organism: Homo sapiens
Source: Enrichr library lncHUB lncRNA Co-Expression
Set type: genes whose expression correlates most with the named gene across public RNA-seq samples
Resource: https://amp.pharm.mssm.edu/lnchub/

Genes (100):
ACAD11, ADGRL4, ADSS1, ANGPT2, ANGPTL4, APOLD1, ARHGEF15, ASPA, BCL6B, CCM2L, CDH5, CDK18, CLEC14A, CLEC18A, CLEC18B, CLEC18C, CNOT2, COL23A1, COXFA4L2, CPZ, CYP2J2, CYYR1, DCTN2, DIPK2B, DLL4,
DRD1, DYSF, EFCC1, EGLN3, EMCN, ENG, ENPEP, ENPP2, ENPP3, ESM1, EXOC3L1, EXOC3L2, FBXO16, FBXO17, FBXO31, FLT1, FLT4, FOXC2, FOXD2, FOXF1, FOXL1, FOXS1, FREM1, GALNT14, GJA4,
GLI1, GPR4, GPR78, GRB10, HEYL, HPCAL1, INSR, KDR, KRABD3, LDB2, LHX4, MYCT1, NOTCH4, NPHP3-ACAD11, NRIP2, NRP1, PCDH12, PCNT, PDGFD, PEAR1, PECAM1, PIWIL3, PLIN2, PLVAP, POFUT4,
PTCH1, PYGM, R3HDM2, RD3L, RGS5, ROBO4, SCUBE3, SEMA5B, SLC28A1, SLC6A13, SLC6A3, SMPDL3A, SNRK, SNTG2, SOX18, TAL2, TLR3, TM4SF18, TMEM204, TMEM88, TNIP1, TRABD2B, VWF, ZNF366, ZNF395
